Transient Ischemic Attack
Homo sapiens, Enrichr library DisGeNET

Set type: genes associated with a disease
Resource: https://www.disgenet.org

Genes (190):
ITGB3, MADD, DFFB, EED, CX3CL1, FGFR1, NEFH, PTN, F2, ESR2, F5, NF1, EIF2S1, CRP, FABP2, DUSP1, SGK1, BECN1, EP300, GLRX, CASP3, ESR1, PLAT, MT3, CCNH,
CREB1, CCL2, AIFM1, SOD2, MT2A, OPA1, SERPINE1, AGT, MECP2, FAS, ERCC6, MT1A, MBP, GLA, AQP4, UCP2, LTC4S, F11R, GPX3, CASP9, SIN3A, CEBPA, HSPA1B, DAXX, DUSP16,
HIF1A, HTRA2, NEFM, CREM, OGG1, TRPM2, ELK1, HSPA2, XRCC1, HRH2, H2AX, HSPA8, APOE, SIRT6, GATA3, CYP2C19, PTPN5, CCR6, ENTPD1, SOD1, OPTN, PCNA, LTBP1, BEX3, HAVCR2,
HSF1, ANK1, ADARB1, TNFRSF1A, LPAR1, LEP, CXCL12, KDM1A, CBL, HSPA1A, NQO1, TRPC6, IL1B, ILK, PPP1R9A, AGER, MTHFR, CHKA, MAP1LC3A, DENND11, GP1BA, PAWR, JAK2, HNRNPA2B1, MDM2,
PAX6, MYB, SLC17A7, SLC17A6, PLAU, IL10, BNIP3, SMPD3, CX3CR1, GIP, PTAFR, HMOX2, NOS3, PDE4D, GHSR, MBD1, MBD2, IKBKB, ATF2, ACE, CYCS, PPP1R15A, IGF1, NRXN1, MCFD2,
NDRG2, G6PD, HTT, HSPA5, F3, TIAL1, ELANE, ADAMTS1, PTGER4, CCL20, MMP2, MMP12, SLC17A8, TIA1, DBN1, FMR1, STAT3, CAV1, MMP1, MMP9, ADORA1, ANK2, NOS1, GJA1, RPS6,
MAP3K5, GJB6, MIR103A1, C3, VWF, ICAM1, BAX, TNF, HSPB1, KCNJ10, BBC3, PARP1, NFKB1, IL1RN, NEFL, BAD, MFN2, HNRNPAB, NGB, LMNA, GSR, PTGS2, GSK3B, RACK1, MAP4K1,
PPARG, MBD3, SPP1, PRL, TERT, NGFR, KCNK2, PTEN, BCL2, EPO, TP53, ADAMTS4, MFF, MAP2K4, KCNK10
